Organism: Saccharomyces cerevisiae S288C
Source: Alliance of Genome Resources disease annotations
Evidence codes: IEA electronic annotation

Associated genes (1):
- YCF1 (ATP-binding cassette glutathione S-conjugate transporter YCF1): implicated via orthology, IEA based on ABCC1 (Hsa)

Disease: autosomal dominant nonsyndromic deafness 77
An autosomal dominant nonsyndromic deafness that has material basis in heterozygous mutation in the ABCC1 gene on chromosome 16p13.11.
Identifier: DOID:0112168
Synonyms: ABCC1-RELATED CONDITION; autosomal dominant deafness 77; DFNA77; HEARING LOSS, AUTOSOMAL DOMINANT 77
Parent terms: is a autosomal dominant nonsyndromic deafness
